Phenotype: Hypoplastic helices
Species: Homo sapiens
Database: Human Phenotype Ontology gene annotations
Description: Underdevelopment of the helix, i.e., of the outer rim of the pinna.
Identifier: HP:0008589
Synonyms: Underdeveloped helices
Parent terms: is a Abnormal helix morphology
Child terms with annotated genes: Hypoplastic superior helix (5)

Genes with this phenotype in their diseases (6):
- AGO2 (argonaute RISC catalytic component 2): Lessel-Kreienkamp syndrome (OMIM:619149, 4/21)
- AASS (aminoadipate-semialdehyde synthase): Hyperlysinemia (ORPHA:2203, occasional)
- PAH (phenylalanine hydroxylase): Maternal phenylketonuria syndrome (ORPHA:2209, very rare)
- FOXP1 (forkhead box P1): FOXP1 Syndrome (ORPHA:391372, occasional)
- PBX1 (PBX homeobox 1): congenital anomalies of kidney and urinary tract syndrome with or without hearing loss, abnormal ears, or developmental delay (OMIM:617641)
- HOXA2 (homeobox A2): Microtia (ORPHA:83463, frequent)

Further genes annotated to more specific terms (5):
FRAS1, SEPHS1, PLCB4, GNAI3, TFAP2A
